# type III intermediate filament (GO:0045098)

Organism: Homo sapiens
Source: miEAA, GO Annotations indirect mature

microRNAs (24):
hsa-let-7a-5p hsa-miR-124-3p hsa-miR-1252-5p hsa-miR-125a-3p hsa-miR-134-3p hsa-miR-146a-3p hsa-miR-186-3p hsa-miR-26a-1-3p hsa-miR-26a-2-3p hsa-miR-324-5p hsa-miR-3664-5p hsa-miR-378a-5p hsa-miR-3934-5p hsa-miR-4714-5p hsa-miR-4733-5p hsa-miR-4778-5p hsa-miR-514a-5p hsa-miR-5690 hsa-miR-640 hsa-miR-6790-3p hsa-miR-6821-3p hsa-miR-7114-5p hsa-miR-764 hsa-miR-7977
